Set: Proboscis MP:0006290
Species: Mus musculus
Database: Enrichr library MGI Mammalian Phenotype Level 4 2024
Set type: genes associated with a phenotype
Resource: http://www.informatics.jax.org/

Genes (9):
Nosip, Pgap1, Crkl, Fat1, Zic2, Foxh1, Col2a1, Ndst1, Pign
